Organism: Rattus norvegicus
Source: Rat Genome Database disease ontology annotations
Evidence codes: ISO sequence orthology

Genes annotated directly (1):
- Spred1 (sprouty-related, EVH1 domain containing 1): ISO from CTD; ISO from OMIM; ISO from ClinVar PMID:15683364

Disease: Legius syndrome
A RASopathy characterized by multiple cafe-au-lait macules and possible skin fold freckling without neurofibromas, optic gliomas, or Lisch nodules that has material basis in heterozygous mutation in the SPRED1 gene on chromosome 15q14.
Identifier: DOID:0070484
Synonyms: LGSS; neurofibromatosis type 1-like syndrome; NF1-like syndrome; NFLS; SPRED1-RELATED DISORDER
Parent terms: is a autosomal dominant disease; is a RASopathy; is a Cafe-au-Lait Spots
